Set: MP:0002780 decreased circulating testosterone level
Species: Mus musculus
Database: Enrichr library MGI Mammalian Phenotype 2017
Set type: genes associated with a phenotype

Genes (43):
- Adra1b (adrenergic receptor, alpha 1b)
- Alk (anaplastic lymphoma kinase)
- Ar (androgen receptor)
- Bglap (bone gamma carboxyglutamate protein)
- Brdt (bromodomain, testis-specific)
- Cdkn1b (cyclin dependent kinase inhibitor 1B)
- Cdkn2c (cyclin dependent kinase inhibitor 2C)
- Cga (glycoprotein hormones, alpha subunit)
- Csf1 (colony stimulating factor 1 (macrophage))
- Cux1 (cut-like homeobox 1)
- Cyp17a1 (cytochrome P450, family 17, subfamily a, polypeptide 1)
- Ddr2 (discoidin domain receptor family, member 2)
- Dhh (desert hedgehog)
- Egr1 (early growth response 1)
- Esr1 (estrogen receptor 1 (alpha))
- Fshr (follicle stimulating hormone receptor)
- Ghr (growth hormone receptor)
- Gnrhr (gonadotropin releasing hormone receptor)
- Gprc6a (G protein-coupled receptor, family C, group 6, member A)
- Irs2 (insulin receptor substrate 2)
- Kiss1 (KiSS-1 metastasis-suppressor)
- Kiss1r (KISS1 receptor)
- Lep (leptin)
- Lhb (luteinizing hormone beta)
- Lhcgr (luteinizing hormone/choriogonadotropin receptor)
- Lhx9 (LIM homeobox protein 9)
- Lin28a (lin-28 homolog A)
- Magel2 (MAGE family member L2)
- Ncoa1 (nuclear receptor coactivator 1)
- Nhlh2 (nescient helix loop helix 2)
- Npepps (aminopeptidase puromycin sensitive)
- Npr1 (natriuretic peptide receptor 1)
- Nr1h3 (nuclear receptor subfamily 1, group H, member 3)
- Nr3c1 (nuclear receptor subfamily 3, group C, member 1)
- Nr5a2 (nuclear receptor subfamily 5, group A, member 2)
- Pepd (peptidase D)
- Plekha1 (pleckstrin homology domain containing A1)
- Prokr2 (prokineticin receptor 2)
- Safb (scaffold attachment factor B)
- Sgpl1 (sphingosine phosphate lyase 1)
- Srgap3 (SLIT-ROBO Rho GTPase activating protein 3)
- Vip (vasoactive intestinal polypeptide)
- Wwox (WW domain-containing oxidoreductase)
